# Ganglioside GD3 (d18:0/22:0)

Organism: Homo sapiens
Source: Harmonizome dataset HMDB Metabolites of Enzymes
Set type: metabolite
Association: protein-metabolite associations by manual literature curation
Measurement: association by literature curation

Genes (39):
B3GALT5, B3GNT5, CD1A, CD1B, CD1C, CD1D, CD1E, CPTP, GBA2, GBGT1, GLTP, GLTPD2, GM2A, GPAA1, LBP, NPC2, PIGA, PIGB, PIGC, PIGF, PIGG, PIGH, PIGK, PIGL, PIGM,
PIGN, PIGO, PIGP, PIGQ, PIGS, PIGT, PIGU, PIGV, PIGW, PIGX, PIGY, PIGZ, PLEKHA8, PLEKHA8P1

Link: http://www.hmdb.ca/metabolites/HMDB11863
